Gene list: HP_WOLFF_PARKINSON_WHITE_SYNDROME
Species: Homo sapiens
Database: MSigDB 2026.2.Hs, Human Phenotype Ontology
Description: Wolff-Parkinson-White syndrome. A disorder of the cardiac conduction system of the heart characterized by ventricular preexcitation due to the presence of an abnormal accessory atrioventricular electrical conduction pathway. [https://orcid.org/0000-0002-0736-9199]
Exact source: HP:0001716

Members (37):
- MT-TV (mitochondrially encoded tRNA valine)
- JAG2 (jagged canonical Notch ligand 2)
- TNNI3 (troponin I3, cardiac type)
- MT-TS1 (mitochondrially encoded tRNA serine 1 (UCN))
- MT-TH (mitochondrially encoded tRNA histidine)
- MT-CYB (mitochondrially encoded cytochrome b)
- MT-ND4 (mitochondrially encoded NADH dehydrogenase 4)
- MTO1 (mitochondrial tRNA translation optimization 1)
- TSC2 (TSC complex subunit 2)
- MT-TL1 (mitochondrially encoded tRNA leucine 1 (UUA/G))
- IFNG (interferon gamma)
- GTPBP3 (GTP binding protein 3, mitochondrial)
- MT-TC (mitochondrially encoded tRNA cysteine)
- MT-ND5 (mitochondrially encoded NADH dehydrogenase 5)
- MRPS14 (mitochondrial ribosomal protein S14)
- COX18 (cytochrome c oxidase assembly factor COX18)
- FNIP1 (folliculin interacting protein 1)
- MTFMT (mitochondrial methionyl-tRNA formyltransferase)
- MT-TK (mitochondrially encoded tRNA lysine)
- ATP1A3 (ATPase Na+/K+ transporting subunit alpha 3)
- MT-CO2 (mitochondrially encoded cytochrome c oxidase II)
- MT-TL2 (mitochondrially encoded tRNA leucine 2 (CUN))
- MT-CO1 (mitochondrially encoded cytochrome c oxidase I)
- MT-ND6 (mitochondrially encoded NADH dehydrogenase 6)
- MT-CO3 (mitochondrially encoded cytochrome c oxidase III)
- TSC1 (TSC complex subunit 1)
- TCAP (titin-cap)
- MT-TW (mitochondrially encoded tRNA tryptophan)
- BMP2 (bone morphogenetic protein 2)
- LAMP2 (lysosome associated membrane protein 2)
- NDUFAF1 (NADH:ubiquinone oxidoreductase complex assembly factor 1)
- MT-TS2 (mitochondrially encoded tRNA serine 2 (AGU/C))
- MT-TF (mitochondrially encoded tRNA phenylalanine)
- MT-ND1 (mitochondrially encoded NADH dehydrogenase 1)
- MT-TQ (mitochondrially encoded tRNA glutamine)
- GAA (alpha glucosidase)
- PRKAG2 (protein kinase AMP-activated non-catalytic subunit gamma 2)
